Organism: Mus musculus
Source: Enrichr library MGI Mammalian Phenotype Level 4 2024
Set type: genes associated with a phenotype
Resource: http://www.informatics.jax.org/

Genes (28):
Letmd1 Magel2 Epm2a Trp53inp1 Lep Calm1 Sln Plac8 Gpr61 Nlrp3 Hsd17b3 Dgki C1ql4 Mtmr14 Prkag2 Pnliprp1 Bbs9 Tmem18 Alkbh7 Otp Hmgcs2 Pomc Lepr Enho Prdx3
Trappc9 Pgap4 Cldn12

Set: Increased Body Fat Mass MP:0014142
